GDP-Man:Man(2)GlcNAc(2)-PP-Dol alpha-1,6-mannosyltransferase activity
Gallus gallus, Gene Ontology annotations

Catalysis of the reaction: an alpha-D-Man-(1->3)-beta-D-Man-(1->4)-beta-D-GlcNAc-(1->4)-alpha-D-GlcNAc-diphospho-di-trans,poly-cis-dolichol + GDP-alpha-D-mannose = an alpha-D-Man-(1->3)-[alpha-D-Man-(1->6)]-beta-D-Man-(1->4)-beta-D-GlcNAc-(1->4)-alpha-D-GlcNAc-diphospho-di-trans,poly-cis-dolichol + GDP + H+.

Identifier: GO:0102704
Parent terms: is a alpha-1,6-mannosyltransferase activity; is a GlcNAc(2)-PP-Dol mannosyltransferase activity
Aspect: molecular function
Evidence codes: IEA electronic annotation

Genes annotated directly (1):
- ALG2 (ALG2, alpha-1,3/1,6-mannosyltransferase): enables, IEA
